# phosphatidylinositol-3,5-bisphosphate 3-phosphatase activity

Organism: Canis lupus familiaris
Source: Gene Ontology annotations
Aspect: molecular function
Evidence codes: IBA biological aspect of ancestor; IEA electronic annotation

Catalysis of the reaction: 1-phosphatidyl-1D-myo-inositol 3,5-bisphosphate + H2O = 1-phosphatidyl-1D-myo-inositol 5-phosphate + phosphate + 2 H+.

Genes annotated directly (4):
- MTM1 (myotubularin 1): enables, IEA; IBA
- MTMR1 (myotubularin related protein 1): enables, IBA; IEA
- MTMR14 (myotubularin related protein 14): enables, IBA; IEA
- MTMR2 (myotubularin related protein 2): enables, IEA; IBA

Genes annotated directly: enables, IEA (5):
MTMR3, MTMR4, PTPRQ, SYNJ1, SYNJ2

Identifier: GO:0052629
Parent terms: is a phosphatidylinositol-3,5-bisphosphate phosphatase activity
